Set: Tonsil-L2-IgD PC Precursor
Species: Homo sapiens
Database: Enrichr library Azimuth 2023
Set type: marker genes of a cell type
Resource: https://azimuth.hubmapconsortium.org/

Genes (9):
- CHPF (chondroitin polymerizing factor)
- FNDC3B (fibronectin type III domain containing 3B)
- FRZB (frizzled related protein)
- GMPPB (GDP-mannose pyrophosphorylase B)
- LINC00698 (long independently transcribed non-coding RNA 698)
- PDIA5 (protein disulfide isomerase family A member 5)
- SDC1 (syndecan 1)
- SLAMF7 (SLAM family member 7)
- SYNPR (synaptoporin)
